Organism: Canis lupus familiaris
Source: Gene Ontology annotations
Aspect: biological process
Evidence codes: IEA electronic annotation

Genes annotated directly (2):
- LIMA1 (LIM domain and actin binding 1): involved in, IEA
- RAB40B (RAB40B, member RAS oncogene family): involved in, IEA

Further genes annotated to more specific terms (24):
- DMTN (dematin actin binding protein)
- RREB1 (ras responsive element binding protein 1)
- MSTN (myostatin)
- WASF2 (WASP family member 2)
- CORO1C (coronin 1C)
- RAC2 (Rac family small GTPase 2)
- OCLN (occludin)
- AVIL (advillin)
- VIL1 (villin 1)
- FER (FER tyrosine kinase)
- RAC3 (Rac family small GTPase 3)
- A0A8I3Q4R3
- CARMIL1 (capping protein regulator and myosin 1 linker 1)
- CAPZB (capping actin protein of muscle Z-line subunit beta)
- CD44 (CD44 molecule)
- TWF1 (twinfilin actin binding protein 1)
- WNT1 (Wnt family member 1)
- TWF2 (twinfilin actin binding protein 2)
- NCKAP1 (NCK associated protein 1)
- ABI3 (ABI family member 3)
- EPHA2 (EPH receptor A2)
- AKIRIN1 (akirin 1)
- PDPN (podoplanin)
- GNG2 (G protein subunit gamma 2)

GO term: regulation of lamellipodium organization
Any process that modulates the frequency, rate or extent of lamellipodium organization.
Identifier: GO:1902743
Parent terms: is a regulation of plasma membrane bounded cell projection organization
Regulates: regulates lamellipodium organization
Child terms with annotated genes: regulation of lamellipodium assembly (17); negative regulation of lamellipodium organization (1); positive regulation of lamellipodium organization (16); regulation of lamellipodium morphogenesis (6)
